GO term: signal recognition particle binding
Species: Gallus gallus
Database: Gene Ontology annotations
Description: Binding to a signal recognition particle.
Identifier: GO:0005047
Parent terms: is a ribonucleoprotein complex binding
Aspect: molecular function
Evidence codes: IBA biological aspect of ancestor; IEA electronic annotation

Genes annotated directly (4):
- DERL3 (derlin 3): enables, IBA; IEA
- SRP68 (signal recognition particle 68): enables, IEA
- SRP72 (signal recognition particle 72): enables, IEA
- SRPRA (SRP receptor alpha subunit): enables, IEA
